resistance to chemicals: increased (menadione)
Candida albicans SC5314, Candida Genome Database phenotype annotations

Parent terms: is a resistance to chemicals: increased

Genes whose perturbation gives this phenotype (1):
- RAP1 (DNA-binding transcription factor): null, homozygous diploid, classical genetics PMID:39575984
